Set: TG(18:0/20:3n6/18:1(11Z))
Species: Homo sapiens
Database: Harmonizome dataset HMDB Metabolites of Enzymes
Link: http://www.hmdb.ca/metabolites/HMDB45160
Set type: metabolite
Association: protein-metabolite associations by manual literature curation
Measurement: association by literature curation

Genes (34):
- APOA1 (apolipoprotein A1)
- APOA4 (apolipoprotein A4)
- APOA5 (apolipoprotein A5)
- APOB (apolipoprotein B)
- APOC3 (apolipoprotein C3)
- APOE (apolipoprotein E)
- CD36 (CD36 molecule (CD36 blood group))
- CEL (carboxyl ester lipase)
- CES1 (carboxylesterase 1)
- CETP (cholesteryl ester transfer protein)
- CPT1A (carnitine palmitoyltransferase 1A)
- CPT1B (carnitine palmitoyltransferase 1B)
- CPT2 (carnitine palmitoyltransferase 2)
- DGAT1 (diacylglycerol O-acyltransferase 1)
- DGAT2 (diacylglycerol O-acyltransferase 2)
- LIPA (lipase A, lysosomal acid type)
- LIPC (lipase C, hepatic type)
- LIPE (lipase E, hormone sensitive type)
- LIPF (lipase F, gastric type)
- LIPG (lipase G, endothelial type)
- LPL (lipoprotein lipase)
- MGLL (monoglyceride lipase)
- MOGAT1 (monoacylglycerol O-acyltransferase 1)
- MOGAT2 (monoacylglycerol O-acyltransferase 2)
- MOGAT3 (monoacylglycerol O-acyltransferase 3)
- MTTP (microsomal triglyceride transfer protein)
- P4HB (prolyl 4-hydroxylase subunit beta)
- PLB1 (phospholipase B1)
- PNLIP (pancreatic lipase)
- PNLIPRP1 (pancreatic lipase related protein 1)
- PNLIPRP2 (pancreatic lipase related protein 2 (gene/pseudogene))
- PNPLA3 (patatin like domain 3, 1-acylglycerol-3-phosphate O-acyltransferase)
- PNPLA4 (patatin like domain 4, phospholipase and triacylglycerol lipase)
- SLC27A1 (solute carrier family 27 member 1)
